Organism: Mus musculus
Source: Gene Ontology annotations
Aspect: biological process
Evidence codes: IDA direct assay; IEA electronic annotation; ISO sequence orthology; TAS traceable author statement

Genes annotated directly (5):
- Gnat2 (G protein subunit alpha transducin 2): acts upstream of or within, TAS PMID:11095744 | involved in, IEA
- Agtr2 (angiotensin II receptor, type 2): involved in, IDA PMID:17000928
- Fzd2 (frizzled class receptor 2): involved in, ISO
- Gnat1 (G protein subunit alpha transducin 1): acts upstream of or within, TAS PMID:2708360 | involved in, IEA
- Nos2 (nitric oxide synthase 2, inducible): involved in, ISO

GO term: G protein-coupled receptor signaling pathway coupled to cGMP nucleotide second messenger
The series of molecular signals generated as a consequence of a G protein-coupled receptor binding to its physiological ligand, followed by activation of guanylyl cyclase (GC) activity and a subsequent increase in the concentration of cyclic GMP (cGMP).
Identifier: GO:0007199
Synonyms: G protein signaling, coupled to cGMP nucleotide second messenger; G protein signalling, coupled to cGMP nucleotide second messenger; G-protein coupled receptor signaling pathway coupled to cGMP nucleotide second messenger; G-protein signaling, coupled to cGMP nucleotide second messenger; G-protein signalling, coupled to cGMP nucleotide second messenger; GPCR signaling pathway via activation of guanylate cyclase activity
Parent terms: is a G protein-coupled receptor signaling pathway, coupled to cyclic nucleotide second messenger
